Gene set: thoracic aortic aneurysm
Species: Homo sapiens
Database: Harmonizome dataset DISEASES Text-mining Gene-Disease Association Evidence Scores
Description: An aortic aneurysm that is located_in the thoracic aorta. (Human Disease Ontology, DOID_14004)
Set type: disease
Association: gene-disease associations from automated text-mining of biomedical literature
Measurement: association by text-mining

Genes (71):
- ACTA2 (actin alpha 2, smooth muscle)
- FBN1 (fibrillin 1)
- TGFBR2 (transforming growth factor beta receptor 2)
- TGFBR1 (transforming growth factor beta receptor 1)
- MYH11 (myosin heavy chain 11)
- SMAD3 (SMAD family member 3)
- TIMP4 (TIMP metallopeptidase inhibitor 4)
- MMP2 (matrix metallopeptidase 2)
- COL3A1 (collagen type III alpha 1 chain)
- MMP9 (matrix metallopeptidase 9)
- CMC4 (C-X9-C motif containing 4)
- AAAS (aladin WD repeat nucleoporin)
- TGFB2 (transforming growth factor beta 2)
- GRHL1 (grainyhead like transcription factor 1)
- SLC2A10 (solute carrier family 2 member 10)
- S100A12 (S100 calcium binding protein A12)
- LTBP1 (latent transforming growth factor beta binding protein 1)
- MMP1 (matrix metallopeptidase 1)
- TIMP1 (TIMP metallopeptidase inhibitor 1)
- DAB2IP (DAB2 interacting protein)
- TFAP2B (transcription factor AP-2 beta)
- EFEMP2 (EGF-like fibulin extracellular matrix protein 2)
- NTM (neurotrimin)
- MYLK (myosin light chain kinase)
- MMP14 (matrix metallopeptidase 14)
- ELN (elastin)
- TIMP3 (TIMP metallopeptidase inhibitor 3)
- TIMP2 (TIMP metallopeptidase inhibitor 2)
- MMP3 (matrix metallopeptidase 3)
- SMTN (smoothelin)
- TNXB (tenascin XB)
- LHB (luteinizing hormone subunit beta)
- PCYT1A (phosphate cytidylyltransferase 1A, choline)
- BAD (BCL2 associated agonist of cell death)
- TNXA (tenascin XA (pseudogene))
- PDHX (pyruvate dehydrogenase complex component X)
- ADAMTS1 (ADAM metallopeptidase with thrombospondin type 1 motif 1)
- MMP12 (matrix metallopeptidase 12)
- THBS2 (thrombospondin 2)
- AGPS (alkylglycerone phosphate synthase)
- SORT1 (sortilin 1)
- ACE (angiotensin I converting enzyme)
- MMP8 (matrix metallopeptidase 8)
- ADAMTS3 (ADAM metallopeptidase with thrombospondin type 1 motif 3)
- CRP (C-reactive protein)
- SMAD4 (SMAD family member 4)
- DLL4 (delta like canonical Notch ligand 4)
- TXNL4B (thioredoxin like 4B)
- COL1A2 (collagen type I alpha 2 chain)
- FBXL20 (F-box and leucine rich repeat protein 20)
- ADAMTS4 (ADAM metallopeptidase with thrombospondin type 1 motif 4)
- AGER (advanced glycosylation end-product specific receptor)
- MMP13 (matrix metallopeptidase 13)
- BMPER (BMP binding endothelial regulator)
- MMP25 (matrix metallopeptidase 25)
- MFGE8 (milk fat globule EGF and factor V/VIII domain containing)
- CCN2 (cellular communication network factor 2)
- LCK (LCK proto-oncogene, Src family tyrosine kinase)
- FBN2 (fibrillin 2)
- NOTCH1 (notch receptor 1)
- ACVRL1 (activin A receptor like type 1)
- MMP11 (matrix metallopeptidase 11)
- SDF4 (stromal cell derived factor 4)
- SERPINA4 (serpin family A member 4)
- VCAN (versican)
- ADAM10 (ADAM metallopeptidase domain 10)
- MMP7 (matrix metallopeptidase 7)
- ADAM17 (ADAM metallopeptidase domain 17)
- HSPA8 (heat shock protein family A (Hsp70) member 8)
- S100A4 (S100 calcium binding protein A4)
- AGTR1 (angiotensin II receptor type 1)
